Organism: Gallus gallus
Source: Gene Ontology annotations
Aspect: molecular function
Evidence codes: IEA electronic annotation

Genes annotated directly: enables, IEA (5):
- HNRNPU (heterogeneous nuclear ribonucleoprotein U)
- PCIF1 (PDX1 C-terminal inhibiting factor 1)
- RPRD1A (regulation of nuclear pre-mRNA domain containing 1A)
- RPRD1B (regulation of nuclear pre-mRNA domain containing 1B)
- RPRD2 (regulation of nuclear pre-mRNA domain containing 2)

Further genes annotated to more specific terms (4):
LEO1, RTF1, SCAF4, SCAF8

GO term: RNA polymerase II C-terminal domain binding
Binding to the C-terminal domain (CTD) of the largest subunit of RNA polymerase II. The CTD is comprised of repeats of a heptapeptide with the consensus sequence YSPTSPS. The number of repeats varies with the species and a minimum number of repeats is required for RNAP II function.
Identifier: GO:0099122
Synonyms: RNAP II C-terminal binding
Parent terms: is a RNA polymerase II complex binding
Child terms with annotated genes: RNA polymerase II C-terminal domain phosphoserine binding (5)
